Kinase: AAK1 (AP2 associated kinase 1)
Organism: Homo sapiens
Source: KEA3, The Kinase Library library
Content: substrates predicted from peptide-array kinase motifs

Predicted substrates (740):
AAK1, ABHD12, ABI3, ACIN1, ADD1, ADGRA2, ADGRE5, ADSL, AFAP1, AFF2, AFF4, AHNAK, AHNAK2, AKAP12, ALDH2, AMOTL2, ANKHD1, ANKRD50, ANLN, ANXA1, AP1M1, AP1M2, AP2M1, APBA3, APC,
API5, APIP, ARFGEF3, ARHGAP17, ARHGAP29, ARHGAP45, ARHGEF11, ARHGEF12, ARHGEF17, ARID4A, ARVCF, ATAD2, ATF7, ATP1A1, ATP2A1, ATP2A2, ATRX, ATXN1, ATXN2, ATXN2L, AXIN1, BAHCC1, BAIAP2, BAZ2A, BAZ2B,
BCAR1, BCAR3, BCL11A, BCL7A, BCL9, BCL9L, BECN1, BICC1, BIN2, BLTP1, BORA, BRCA2, BRD2, BRF2, BSDC1, BUB1B, BUD13, BZW1, CACNB3, CADPS, CAMSAP1, CAMSAP2, CAPG, CAPZB, CARD9,
CASC3, CASKIN2, CASP3, CBLB, CCDC186, CCDC61, CCDC88A, CCDC88B, CCNY, CCT2, CDAN1, CDC16, CDC23, CDC42BPB, CDC42BPG, CDC7, CDK9, CDKN1A, CEACAM1, CENPA, CENPC, CENPF, CENPV, CEP170, CEP170B,
CFL1, CHAF1A, CHAF1B, CHUK, CKB, CKM, CKMT2, CLASP2, CLDN3, CLINT1, CLIP2, CLTC, CNOT12, COG5, CORO1A, CRAMP1, CRIP2, CROCC, CRTC2, CRTC3, CSNK1A1, CSNK1D, CSNK1E, CTCF, CTNND1,
CYP2E1, DACH1, DAXX, DCBLD1, DCP1B, DCTN2, DDX5, DENND4C, DGAT1, DISC1, DLC1, DLD, DNAJA3, DNM1, DOCK1, DOCK5, DOCK7, DPP9, DRD1, DRD3, DSG3, DSP, DTNA, DTNB, DTX2,
DYNC1LI1, DYNC1LI2, DYRK2, E4F1, ECD, EEF2, EEIG1, EGFR, EHMT2, EIF2A, EIF2AK1, EIF2AK3, EIF2AK4, EIF3G, EIF3H, EIF4A1, EIF4A2, EIF4A3, EIF4B, EIF4G1, ELOA, EML1, ENO1, ENO2, ENO3,
EPHB4, EPN1, EPS15L1, ESYT2, ETS2, EXOC1, EXOSC4, FBLIM1, FBP1, FERMT3, FGFR3, FILIP1, FIZ1, FLNA, FLNC, FNBP4, FOSL2, FOXK1, FOXK2, FRY, FUBP1, FYTTD1, GAPDH, GAS7, GCN1,
GCSAM, GIGYF1, GIPC1, GPATCH8, GPI, GPRIN1, GRB7, GRIN2A, GTF2E1, GTF2F1, GTF3A, GTPBP6, GTSE1, GZF1, H3C1, H3C10, H3C11, H3C12, H3C2, H3C3, H3C4, H3C6, H3C7, H3C8, HADHB,
HASPIN, HDAC7, HEATR3, HECTD3, HELLS, HMG20A, HMGA2, HNRNPA0, HNRNPA2B1, HNRNPH1, HNRNPH2, HNRNPM, HOXB7, HRH1, HS1BP3, HSD17B11, HSPA5, HSPH1, HUWE1, ICE1, IER3, IFITM1, IFITM2, IFITM3, IKZF1,
IKZF3, ILF3, INKA2, IRF5, IRX5, ITM2A, ITPRID2, IWS1, JUNB, KANK2, KANK3, KANSL3, KAT7, KBTBD11, KCMF1, KCNAB2, KCNC4, KCNQ2, KDM1B, KDM2B, KDM3A, KDM6B, KEAP1, KHSRP, KIAA0930,
KIAA1671, KIF13A, KIF21A, KLF13, KLF16, KLF2, KLF4, KMT2D, KMT2E, KNL1, KNTC1, KRT18, LARP1, LAS1L, LAT2, LDB3, LIG3, LIN54, LMNA, LMNB2, LPAR3, LPP, LRBA, LRRK2, LSR,
LTB4R, LYST, MACF1, MAD1L1, MAP1A, MAP1B, MAP2K3, MAP3K2, MAP7D1, MAP7D3, MAPK1, MAPK3, MAPRE3, MAPT, MAST4, MDC1, MECP2, MED23, MEPCE, MIA2, MICALL2, MIS18BP1, MISP, MKI67, MLF2,
MNAT1, MRTFA, MS4A1, MTA1, MTA3, MTCL1, MTF1, MTMR14, MTOR, MUC21, MUSTN1, MVB12B, MYBPC1, MYH1, MYH13, MYH2, MYH3, MYH4, MYH6, MYH7, MYH8, MYL1, MYL6, MYLK, MYO18A,
MZT1, NACA, NAP1L1, NAP1L4, NAV2, NAV3, NAXD, NCF1, NCOR1, NCOR2, NDE1, NECAP2, NEDD4L, NEK1, NES, NHERF2, NHSL1, NOL6, NOL9, NOLC1, NOVA2, NPHS1, NR1I2, NRSN2, NSUN2,
NUMA1, NUP107, NUP133, NUP153, NUP58, NUP85, NUSAP1, OSBP, OSBPL10, OXR1, PACSIN3, PAK6, PARP1, PATZ1, PCBP1, PCDH1, PDLIM4, PDLIM5, PDXDC1, PELP1, PFN1, PGM1, PHC3, PHF8, PHGDH,
PHKA2, PHLDB1, PHLDB2, PICALM, PIGR, PIP4P2, PKM, PKN1, PKP2, PKP4, PLD1, PLD2, PLEC, PLXNA2, PLXNA4, PNPO, POM121C, PPAN, PPAN-P2RY11, PPIA, PPM1K, PPP1R12A, PPP1R12C, PPP4R3A, PRDM13,
PRKAA2, PRKACA, PRPF3, PRPF38B, PRRC2A, PRRC2B, PRXL2C, PSMB7, PTPN11, PTPN13, PTPN14, PTPN18, PTPN6, PTPRU, PUM1, PUM2, PXN, PYGO2, QSER1, RAB6A, RABAC1, RACGAP1, RAF1, RAI1, RALGAPA1,
RANBP2, RAP1GAP, RASAL2, RASD1, RAVER1, RBBP4, RBBP6, RBBP7, RBM10, RBM12, RBM17, RBM33, RECQL4, RECQL5, RELA, REPIN1, REPS1, RFC1, RFTN1, RFX5, RGPD1, RGPD2, RGPD3, RGPD4, RGPD5,
RGPD6, RHPN2, RIN1, RNF10, RNF40, RPA1, RPL13, RPL24, RPS2, RPS20, RPS4X, RPS6, RPS6KA4, RRAS, RRBP1, RRP1B, RTCA, RUFY1, SAFB, SAMHD1, SARNP, SART1, SCAND1, SEC16A, SEC61B,
SEC62, SEMA6B, SEMA6D, SENP7, SEPTIN5, SERPINB6, SETD3, SF1, SF3B1, SGIP1, SGO2, SGPP1, SH3BP1, SHCBP1, SIAH2, SIK3, SIPA1L1, SIRAL1, SIT1, SIX4, SKA3, SLC12A6, SLC15A4, SLC25A12, SLC35A5,
SLC44A1, SLC4A2, SLC4A4, SLK, SLTM, SMAD4, SMARCA5, SMARCAL1, SMC3, SMN1, SMN2, SMURF2, SNAI1, SNIP1, SNTA1, SP1, SP100, SPATA31H1, SPCS2, SPECC1, SPECC1L, SPIN2A, SPIN2B, SPTY2D1, SRCAP,
SRFBP1, SRPK2, SRRM2, STARD3NL, STIMATE-MUSTN1, STING1, STK11IP, STRN4, SUGP1, SUN2, SUPT5H, SVIL, SYNE1, SYNGAP1, SYNJ1, SYNM, SYNPO2, SYTL4, TAF15, TAGLN2, TAGLN3, TANC1, TAOK2, TARS1, TAS2R10,
TBC1D10B, TBC1D13, TBC1D5, TBXA2R, TCF20, TCF3, TCOF1, TENT4B, TLK1, TLN1, TMC6, TMEM131, TMEM245, TMEM33, TMEM51, TNK1, TNN, TNNT2, TNS3, TP53BP1, TPI1, TPP2, TRA2B, TRAFD1, TRIM28,
TRMT2A, TSC22D4, TTN, TTYH3, TUBA1A, TUBA1B, TUBA1C, TUBA3C, TUBA3D, TUBA4A, TUBA8, TUBB, TUBB2B, TUBB4A, TUBB4B, TVP23B, TXLNG, U2AF2, U2SURP, UBAP2L, UBE2O, UBR4, UCKL1, ULK1, UNG,
URI1, USP24, USP9X, VAMP3, VANGL1, VHL, VPS13D, VPS54, WAC, WBP1, WDR11, WDR62, WDR90, WNK1, XIRP1, XRCC6, YAP1, YEATS2, YJU2, YTHDC1, YWHAE, YY1, YY2, ZBTB10, ZBTB11,
ZBTB24, ZBTB48, ZBTB7A, ZC3H10, ZC3H11A, ZC3H11B, ZC3H13, ZC3H3, ZC3H4, ZC3HAV1, ZC3HC1, ZCCHC7, ZDHHC18, ZDHHC5, ZEB2, ZFAND5, ZFP1, ZFP3, ZFP36L1, ZFP62, ZFP64, ZKSCAN1, ZKSCAN3, ZKSCAN7, ZKSCAN8,
ZMYM3, ZMYND8, ZNF106, ZNF121, ZNF143, ZNF148, ZNF182, ZNF184, ZNF19, ZNF226, ZNF23, ZNF234, ZNF239, ZNF24, ZNF250, ZNF264, ZNF267, ZNF268, ZNF282, ZNF286A, ZNF296, ZNF3, ZNF311, ZNF316, ZNF322,
ZNF324, ZNF358, ZNF362, ZNF37A, ZNF384, ZNF397, ZNF417, ZNF460, ZNF48, ZNF503, ZNF512B, ZNF543, ZNF552, ZNF569, ZNF574, ZNF584, ZNF586, ZNF587, ZNF600, ZNF611, ZNF614, ZNF629, ZNF658, ZNF660, ZNF668,
ZNF687, ZNF689, ZNF691, ZNF7, ZNF771, ZNF787, ZNF805, ZNF852, ZNF883, ZSCAN12, ZSCAN30, ZSCAN31, ZSWIM8, ZWINT, ZYX
